Organism: Mus musculus
Source: PathWhiz, Enrichment Map gene sets
Note: members projected from human orthologs

Genes (9):
- Atp4a (ATPase, H+/K+ exchanging, gastric, alpha polypeptide)
- Ca1 (carbonic anhydrase 1)
- Chrm3 (cholinergic receptor, muscarinic 3, cardiac)
- Cckbr (cholecystokinin B receptor)
- Gast (gastrin)
- Sst (somatostatin)
- Atp4b (ATPase, H+/K+ exchanging, beta polypeptide)
- Sstr4 (somatostatin receptor 4)
- Hrh2 (histamine receptor H2)

Pathway: Roxatidine Acetate Action Pathway
Identifier: PW000711
